# PC(18:4(6Z,9Z,12Z,15Z)/22:2(13Z,16Z))

Organism: Homo sapiens
Source: Harmonizome dataset HMDB Metabolites of Enzymes
Set type: metabolite
Association: protein-metabolite associations by manual literature curation
Measurement: association by literature curation

Genes (77):
CHPT1 APOA5 ATP8B3 PLSCR4 PCYT1B PLSCR1 ABCB4 ATP11B ATP8A2 PLA2G2D LYPLA1 ATP11C PITPNM3 ARFGAP1 PLA2G4B PLA2G4E PLD2 PLD3 PLTP PEBP4 PLA2G2E ATP8B2 PLD1 PNPLA6 PLSCR5
PLA2G10 PLA2G15 SGMS2 ATP9A ATP8B4 SGMS1 PEMT PLA2G4F ATP8B1 PLA2G5 PLCD3 SCGB1A1 BDH1 PLA2G2A PCTP PLA2G4A PLA2G12A PLD4 ATP11A LPCAT2 PLSCR2 PITPNB PLSCR3 LPCAT1 PLA2G4D
PLA2G6 PITPNA LPCAT3 LRAT PLA2G2F CLC ATP10D PLA2G12B PLA2G1B PLA2G2C PLA2G4C PITPNM2 PCYT1A PLA2G3 PLD6 PEBP1 MOGAT2 CEPT1 PLB1 CHKA LYPLA2 PITPNM1 ATP8A1 ATP10B LCAT
ATP10A PTDSS1

Link: http://www.hmdb.ca/metabolites/HMDB08251
